Gene set: PMC6910697-pone.0226425.s002.docx-0-TET2 BOD1L1 TET2
Species: Homo sapiens
Database: Enrichr library Rummagene transcription factors
Study: PMC6910697
Set type: gene sets mined from supplementary tables of open-access papers
Resource: https://rummagene.com/

Genes (194):
ABHD5, AK3, ANGPT1, ANKRD44, APC, ARHGAP18, ARRDC3, ATP7A, ATRX, ATXN7, BDP1, BMP2K, BRCC3, BRD10, BTBD7, CBL, CCDC125, CCDC18, CCDC186, CCDC88A, CDC14B, CDC14C, CDC27, CDC40, CDK14,
CDK5R1, CEP350, CEP63, CHD2, CHMP5, CHPT1, CINP, CLEC4A, CLIP1, CLK4, CPEB2, CPPED1, CPSF2, CPSF6, CRIPT, CSNK1G3, CWC27, DCAF10, DCUN1D1, DDX17, DENND1B, DENR, DHX9, DIP2B, DNAJC3,
DOCK11, EEA1, EGLN1, EHMT1, EIF3F, ESCO1, EVI5, EXOSC3, FBXL20, G2E3, GAB1, GALNT7, GKAP1, GON4L, H1-2, H2BC5, HBS1L, HECTD1, HINT3, HMGCR, IL1A, INO80D, INSC, IPMK, IQGAP1,
IRAK3, IRF2BP2, ITCH, ITGA6, JADE1, KDM6A, KLHL28, KMT2C, KRAS, KRCC1, LAMP2, LIN7A, LPGAT1, LPIN2, LPXN, LRRN3, LTN1, MAN2A1, MAP7, MCTP1, MED13L, MIER1, MIS18BP1, MLLT3, MOB1A,
MPZL2, MTFMT, MYLIP, MYO5A, NAA15, NBN, NDUFS1, NEK1, NFAT5, NFYB, NIPBL, NPHP3, NPL, NUP58, NXPE3, OSBPL8, PDCD2, PHF3, PIP4P2, PLCL1, PNISR, POLI, POLR1F, PPIB, PPP3R1,
PRDM2, PRR14L, PRRC2C, PSME4, PTPRC, PTPRF, RAB33B, RAB39B, RAMAC, RAMACL, RANBP2, RAPGEF6, RBM33, RCBTB1, REL, REPS2, RNASEL, RPAP3, RSBN1L, RSF1, SAMD9L, SATB1, SEC22C, SECISBP2L, SENP6,
SETD2, SF3B1, SH3BGRL2, SIKE1, SLC30A1, SLC35A3, SLC8A1, SLX4IP, SMC3, SMC5, SMCHD1, SNX16, SOS1, SP100, SPEN, SRPK2, ST3GAL6, STRBP, STXBP5, STYX, TBC1D1, THUMPD3, TNRC6B, TPR, TRMT1L,
USP1, USP25, WASL, WLS, WNK1, YIPF4, YTHDC2, YY1AP1, ZBED6, ZBTB20, ZFR, ZMYM5, ZNF148, ZNF184, ZNF268, ZNF397, ZNF451, ZNF484, ZNF800
